Organism: Mus musculus
Source: miEAA, GO Annotations indirect mature

microRNAs (14):
mmu-miR-122-5p, mmu-miR-1896, mmu-miR-19b-3p, mmu-miR-26a-5p, mmu-miR-301b-3p, mmu-miR-3064-5p, mmu-miR-3085-3p, mmu-miR-3087-3p, mmu-miR-30e-5p, mmu-miR-3113-5p, mmu-miR-3470b, mmu-miR-484, mmu-miR-5123, mmu-miR-541-5p

microRNA set: leucine catabolic process (GO:0006552)
